Folic Acid-Containing Compound Metabolic Process (GO:0006760)
Homo sapiens, Enrichr library GO Biological Process 2026

Set type: genes annotated to a Gene Ontology biological process
Resource: http://www.geneontology.org/

Genes (18):
- MTHFS (methenyltetrahydrofolate synthetase)
- MTR (5-methyltetrahydrofolate-homocysteine methyltransferase)
- MTHFD1L (methylenetetrahydrofolate dehydrogenase (NADP+ dependent) 1 like)
- MTHFD1 (methylenetetrahydrofolate dehydrogenase, cyclohydrolase and formyltetrahydrofolate synthetase 1)
- FOLR2 (folate receptor beta)
- DHFR (dihydrofolate reductase)
- MTRR (5-methyltetrahydrofolate-homocysteine methyltransferase reductase)
- FTCD (formimidoyltransferase cyclodeaminase)
- GGH (gamma-glutamyl hydrolase)
- SHMT2 (serine hydroxymethyltransferase 2)
- SLC25A32 (solute carrier family 25 member 32)
- MTHFD2 (methylenetetrahydrofolate dehydrogenase (NADP+ dependent) 2, methenyltetrahydrofolate cyclohydrolase)
- DHFR2 (dihydrofolate reductase 2)
- SLC19A1 (solute carrier family 19 member 1)
- MTHFD2L (methylenetetrahydrofolate dehydrogenase (NADP+ dependent) 2 like)
- SHMT1 (serine hydroxymethyltransferase 1)
- FPGS (folylpolyglutamate synthase)
- SLC46A1 (solute carrier family 46 member 1)
